# cytosolic ribosome assembly

Organism: Dictyostelium discoideum
Source: Gene Ontology annotations
Aspect: biological process
Evidence codes: IBA biological aspect of ancestor; IEA electronic annotation; IMP mutant phenotype

The aggregation, arrangement and bonding together of the large and small ribosomal subunits into a functional cytosolic ribosome. Distinct stages of this process take place first in the nucleolus, then in the nucleus and finally in the cytosol.

Genes annotated directly (3):
- eIF6 (eukaryotic translation initiation factor 6): involved in, IEA
- eftud1 (band 7 family protein): involved in, IBA; IEA
- sbds (Shwachman-Bodian-Diamond syndrome protein): involved in, IMP PMID:21803848; IEA

Further genes annotated to more specific terms (1):
esf2

Identifier: GO:0042256
Synonyms: mature ribosome assembly
Parent terms: is a ribosome assembly
Child terms with annotated genes: cytosolic small ribosomal subunit assembly (1)
